PD232848
Homo sapiens, Probes & Drugs

Targets (5):
- ALDH1A1 (aldehyde dehydrogenase 1 family member A1): biochemical pActivity 4.55
- KDM4E (lysine demethylase 4E): biochemical pActivity 4.75
- HPGD (15-hydroxyprostaglandin dehydrogenase): biochemical pActivity 4.55
- RAD51 (RAD51 recombinase): biochemical pActivity 6.98
- DNAB: biochemical pActivity 5.86
